Organism: Xenopus tropicalis
Source: Alliance of Genome Resources disease annotations
Evidence codes: IEA electronic annotation

Associated genes (1):
- slc25a13 (solute carrier family 25 member 13): implicated via orthology, IEA based on SLC25A13 (Hsa)

Disease: adult-onset type II citrullinemia
A citrullinemia characterized by the sudden onset of various neuropsychologic symptoms such as disorientation, abnormal behavior, convulsions, and coma due to hyperammonemia that has material basis in homozygous or compound heterozygous mutation in the SLC25A13 gene on chromosome 7q21.
Identifier: DOID:0070342
Synonyms: AACD; Adult-Onset Citrullinemia Type 2; CDAA; citrin deficiency, adolescent- or adult-onset; CTLN2; Late-Onset Citrullinemia
Parent terms: is a Citrullinemia Type 2
